# PMC4608219-12920 2015 141 MOESM2 ESM.xlsx-Supp9 PI3K And AKT Signalling-PI3K And AKT Signalling 4 AKT1

Organism: Homo sapiens
Source: Enrichr library Rummagene kinases
Set type: gene sets mined from supplementary tables of open-access papers
Resource: https://rummagene.com/

Genes (52):
- AKT1 (AKT serine/threonine kinase 1)
- BCL2L1 (BCL2 like 1)
- CDC37 (cell division cycle 37, HSP90 cochaperone)
- CDKN1A (cyclin dependent kinase inhibitor 1A)
- CTNNB1 (catenin beta 1)
- FOXO3 (forkhead box O3)
- GAB2 (GRB2 associated binding protein 2)
- GAB4 (GRB2 associated binding protein family member 4)
- GRB2 (growth factor receptor bound protein 2)
- GYS1 (glycogen synthase 1)
- HSP90B1 (heat shock protein 90 beta family member 1)
- HSP90B2P (heat shock protein 90 beta family member 2, pseudogene)
- IKBKG (inhibitor of nuclear factor kappa B kinase regulatory subunit gamma)
- INPP5F (inositol polyphosphate-5-phosphatase F)
- INPP5K (inositol polyphosphate-5-phosphatase K)
- ITGA3 (integrin subunit alpha 3)
- JAK1 (Janus kinase 1)
- LIMS1 (LIM zinc finger domain containing 1)
- MAP2K1 (mitogen-activated protein kinase kinase 1)
- MAP2K2 (mitogen-activated protein kinase kinase 2)
- MAPK1 (mitogen-activated protein kinase 1)
- MAPK3 (mitogen-activated protein kinase 3)
- MCL1 (MCL1 apoptosis regulator, BCL2 family member)
- NFKBIA (NFKB inhibitor alpha)
- OCRL (OCRL inositol polyphosphate-5-phosphatase)
- PDPK1 (3-phosphoinositide dependent protein kinase 1)
- PDPK2P (3-phosphoinositide dependent protein kinase 2, pseudogene)
- PIK3CB (phosphatidylinositol-4,5-bisphosphate 3-kinase catalytic subunit beta)
- PIK3CD (phosphatidylinositol-4,5-bisphosphate 3-kinase catalytic subunit delta)
- PIK3CG (phosphatidylinositol-4,5-bisphosphate 3-kinase catalytic subunit gamma)
- PIK3R2 (phosphoinositide-3-kinase regulatory subunit 2)
- PPP2CA (protein phosphatase 2 catalytic subunit alpha)
- PPP2R1A (protein phosphatase 2 scaffold subunit Aalpha)
- PPP2R2A (protein phosphatase 2 regulatory subunit Balpha)
- PPP2R2B (protein phosphatase 2 regulatory subunit Bbeta)
- PPP2R3A (protein phosphatase 2 regulatory subunit B''alpha)
- PPP2R3B (protein phosphatase 2 regulatory subunit B''beta)
- PPP2R5B (protein phosphatase 2 regulatory subunit B'beta)
- PPP2R5D (protein phosphatase 2 regulatory subunit B'delta)
- PRKCZ (protein kinase C zeta)
- PTEN (phosphatase and tensin homolog)
- PTGS2 (prostaglandin-endoperoxide synthase 2)
- PTPA (protein phosphatase 2 phosphatase activator)
- RAF1 (Raf-1 proto-oncogene, serine/threonine kinase)
- RELA (RELA proto-oncogene, NF-kB subunit)
- RPS6KB2 (ribosomal protein S6 kinase B2)
- RRAS (RAS related)
- SYNJ1 (synaptojanin 1)
- TSC1 (TSC complex subunit 1)
- TSC2 (TSC complex subunit 2)
- TYK2 (tyrosine kinase 2)
- YWHAZ (tyrosine 3-monooxygenase/tryptophan 5-monooxygenase activation protein zeta)

Study: PMC4608219
